OR5F1 (Homo sapiens): relations recorded in curated interaction databases

OR5F1 interacts with CCDC25 (IntAct/BioGRID) [PMID 26186194, 28514442]; EFHD2 (BioGRID) [PMID 33961781]; FTO (IntAct/BioGRID) [PMID 28514442, 33961781]; GALM (IntAct/BioGRID) [PMID 26186194, 28514442]; GNPNAT1 (IntAct/BioGRID) [PMID 28514442, 33961781]; HMGCS1 (IntAct/BioGRID) [PMID 26186194, 28514442, 33961781]; IRGQ (IntAct/BioGRID) [PMID 28514442, 33961781]; NME2P1 (IntAct/BioGRID) [PMID 26186194, 28514442, 33961781]; SCRIB (IntAct) [PMID 29144123, 30126976]; UBA6 (IntAct/BioGRID) [PMID 26186194, 28514442, 33961781]; UBE2D2 (BioGRID) [PMID 26186194]; WDR44 (BioGRID) [PMID 26186194].